Organism: Homo sapiens
Source: Enrichr library ARCHS4 TFs Coexp
Set type: genes whose expression correlates most with the named gene across public RNA-seq samples
Resource: http://amp.pharm.mssm.edu/archs4

Genes (299):
CIB2, NT5DC2, DBN1, LMNB2, FAM169A, SLC39A10, GPC4, ROR1, GATAD2A, DNMT3B, TGIF1, ARID3B, LOC102724560, LLGL1, EPHA1, SEMA6A, EPHX3, SLC7A3, SOX2, PSAT1, C13orf42, MAD2L2, GABRB3, CTBP2, NUCLEOLIN,
GINS1, NACC1, CHAF1A, CDCA7L, KNOP1, MRS2, PAICS, MYH10, WDHD1, RASL11B, PLCXD1, SMPDL3B, FHIP1A, IGF2BP3, KPNB1, PCSK9, RPL39L, FZD7, TUNAR, HSPD1, ZNF649, SNRPN, MSH2, CBX2, PALM3,
SMARCC1, CARM1, NALF2, POLR3G, CNMD, VANGL2, GLB1L3, NFE2L3, RRP1B, RIMS4, HES3, TET1, ZNF589, AEN, SMO, LSR, LRRN1, CACHD1, MFGE8, GPR176, COL26A1, APELA, AIF1L, FRAS1, JPT2,
TCF3, AKIRIN1, G3BP2, SALL4, TCF7L1, RBPMS2, PTBP1, NR6A1, SPINDOC, CGNL1, TRIM24, PRMT1, TDRP, CECR2, TCOF1, SUPT16H, ZIC5, PRKCI, TERF1, ADAMTS19, ZNF732, PLCB3, PAWR, PCDH1, UTF1,
KDM2B, LAPTM4B, ESRP1, SRSF1, RCC2, LARGE2, HNRNPA1, HNRNPU, CHST4, MCM4, JARID2, CDC25A, ADH5, SET, SMARCD1, NSD1, SPRY4, PHC1P1, F11R, LIN28A, LDHB, EPHB4, GCNT2, COL18A1, PELP1,
BUB1, CYP2S1, LPCAT1, SLC16A1, GFPT2, SNRPA, SALL2, HHLA1, FOXH1, SINHCAF, CLN8, GULP1, DPPA4, SALL1, TARS1, AASS, CEBPZ, PDZD4, MCM3, ZBTB12, MID1IP1, GLDC, LARS2, BEND3, PSIP1,
PGAM1, FBN3, XRCC5, ADD2, PPM1B, CBS, UNG, PFAS, BUB1B, NUP205, KDM1A, RMI2, NKX1-2, JADE1, USP28, ALPL, SLC7A8, PHGDH, NXN, KLHDC7A, DHX33, ACVR2B, ANAPC1, G3BP1, VCL,
AP1M2, RP11-240B13.2, CNN2, PODXL, SFRP2, SSB, HMGB3, TRIML2, VASH2, SCGB3A2, HNRNPD, ABHD12B, MSH6, GRIK5, EHMT2, ZNF398, VRTN, ADGRL2, ANKRD18CP, ECEL1P1, ORC1, TRIM28, HELLS, NLN, PRDM14,
CD24, LMNB1, BEND4, GRID2, NUCKS1, NLGN4X, PHC1, ARMCX2, AK4, HNRNPAB, STK26, MTA3, ERCC2, HIP1, SEPHS1, PIMREG, ARHGEF19, SAE1, TTLL12, PPP1CC, KIF26A, NASP, ETV4, KDM4A, PARP1,
TEAD4, PLA2G3, HTR7, SLC29A1, AHCY, IGF2BP1, RBPMS, TENT5B, TMEFF1, FOXD3, IPO5, RP11-520B13.8, MCM5, ANOS1, NPM1, NANOG, CAD, FGFR1, SMARCA5, KCNK5, L1TD1, HSP90AB1, HLA-DPB2, SERBP1, GLI2,
HNRNPC, GJC1, CARHSP1, DESI2, SYT6, CRIPTO, RAB17, LARS1, ANKS6, IGLON5, CLDN6, TEAD2, LARP1, RRAS2, HMGA1, N4BP3, LRRK1, QSER1, UGP2, ILF3, HNRNPA2B1, RCOR2, KLRG2, TBC1D16, SOX13,
PABPC1, HNRNPM, NONO, CDYL, TRIM71, ZIC3, USO1, CTB-50L17.10, SFRP1, EEF2, DAZAP1, ZDHHC22, TKT, ZNF219, DGKK, HSD17B4, USP44, ZFP42, ADAMTS7, ZNF532, WWC2, GJA1, FBXL19, FAM124A

Gene set: ZSCAN10 human tf ARCHS4 coexpression
